Compounds and their targets, Probes & Drugs
Organism: Homo sapiens

PD241678: HRH3 (biochemical pActivity 8.8)
PD243413: HRH3 (biochemical pActivity 8.8)
PD092678: HRH3 (biochemical pActivity 8.81); SLC6A4 (biochemical pActivity 7.34)
PD241146: HRH3 (biochemical pActivity 8.89; cellular pActivity 8.73)
JNJ 10181457: HRH3 (biochemical pActivity 8.89; cellular pActivity 9.1)
PD243728: HRH3 (biochemical pActivity 8.92)
Piperazine carbamate/urea derivative 6: HRH3 (biochemical pActivity 8.92; cellular pActivity 8.8)
NNC 38-1049: HRH3 (biochemical pActivity 8.92; cellular pActivity 8.92)
PD164565: HRH3 (biochemical pActivity 9.0)
PD181817: HRH3 (biochemical pActivity 9.04)
PD177913: HRH3 (biochemical pActivity 9.1)
PD181826: HRH3 (biochemical pActivity 9.1)
PD243455: HRH3 (biochemical pActivity 9.3)
PD241747: HRH3 (biochemical pActivity 9.4)
GW784568X: HRH3 (biochemical pActivity 9.5); HRH1 (biochemical pActivity 5.6)
PD120915: HRH3 (cellular pActivity 5.0); KCNH2 (cellular pActivity 4.62)
PD179654: HRH3 (cellular pActivity 5.05)
PD182239: HRH3 (cellular pActivity 5.32)
PD089494: HRH3 (cellular pActivity 5.64)
PD217871: HRH3 (cellular pActivity 5.66)
PD217804: HRH3 (cellular pActivity 5.86)
PD218580: HRH3 (cellular pActivity 5.9)
PD179653: HRH3 (cellular pActivity 6.06); HRH4 (cellular pActivity 5.16)
VUF 8430: HRH3 (cellular pActivity 6.25); HRH4 (agonist; biochemical pActivity 7.5; cellular pActivity 7.5)
TC-MCH 7c: HRH3 (cellular pActivity 6.29); KCNH2 (cellular pActivity 8.05); MCHR1 (cellular pActivity 7.94)
PD179015: HRH3 (cellular pActivity 6.44)
PD178354: HRH3 (cellular pActivity 6.47)
PD182069: HRH3 (cellular pActivity 6.49)
PD182106: HRH3 (cellular pActivity 6.56)
PD178876: HRH3 (cellular pActivity 6.58)
PD182326: HRH3 (cellular pActivity 6.6)
PD182622: HRH3 (cellular pActivity 6.64)
PD179680: HRH3 (cellular pActivity 6.66)
PD178250: HRH3 (cellular pActivity 6.7)
PD178852: HRH3 (cellular pActivity 6.7)
PD182369: HRH3 (cellular pActivity 6.72)
PD218528: HRH3 (cellular pActivity 6.73)
PD217054: HRH3 (cellular pActivity 6.79); TAAR1 (cellular pActivity 7.7)
PD178406: HRH3 (cellular pActivity 6.85)
PD179660: HRH3 (cellular pActivity 6.86)
